Organism: Homo sapiens
Source: Rat Genome Database disease ontology annotations
Evidence codes: IAGP association of genotype and phenotype

Genes annotated directly (1):
- IFT54 (intraflagellar transport 54): IAGP from ClinVar; IAGP from OMIM; IAGP from ClinVar PMID:16199547; 4 more

Disease: Senior-Loken syndrome 9
A Senior-Loken syndrome characterized by early-onset nephronophthisis and pigmentary retinopathy that has material basis in homozygous or compound heterozygous mutation in the TRAF3IP1 gene on chromosome 2q37.
Identifier: DOID:0061283
Synonyms: SLSN9; TRAF3IP1-RELATED CONDITION; TRAF3IP1-RELATED DISORDERS
Parent terms: is a Senior-Loken syndrome
